Compound: WNK463
Species: Homo sapiens
Database: Probes & Drugs

Targets (4):
- WNK1 (WNK lysine deficient protein kinase 1): inhibitor
- WNK2 (WNK lysine deficient protein kinase 2): inhibitor
- WNK3 (WNK lysine deficient protein kinase 3): inhibitor
- WNK4 (WNK lysine deficient protein kinase 4): inhibitor
